Structure: axillary sclerite
Species: Drosophila melanogaster
Database: Alliance of Genome Resources curated wild-type expression
Description: One of a small group of small sclerites in the middle and posterior of the wing hinge that function in articulation of the wing. Except for the proximal region of the 4th axillary sclerite, they are hairless.
Identifier: FBbt:00004737
Synonyms: pterale
Parent terms: is a wing sclerite

Genes expressed here (2):
- Psn (Presenilin): (third instar larval stage, immunohistochemistry) PMID:19519249
- tsh (teashirt): (adult stage, in situ reporter) PMID:10704395
